Organism: Sus scrofa
Source: Gene Ontology annotations
Aspect: molecular function
Evidence codes: IBA biological aspect of ancestor; IEA electronic annotation

Genes annotated directly (1):
- TGDS: enables, IEA; IBA

GO term: dTDP-glucose 4,6-dehydratase activity
Catalysis of the reaction: dTDP-glucose = dTDP-4-dehydro-6-deoxy-alpha-D-glucose + H2O.
Identifier: GO:0008460
Parent terms: is a hydro-lyase activity
